homologous recombination
Arabidopsis thaliana, Gene Ontology annotations

A DNA recombination process that results in the exchange of an equal amount of genetic material between highly homologous DNA molecules.

Identifier: GO:0035825
Synonyms: interchromosomal DNA recombination; interstrand DNA recombination
Parent terms: is a DNA recombination
Child terms with annotated genes: reciprocal homologous recombination (55)
Aspect: biological process
Evidence codes: IEA electronic annotation; IMP mutant phenotype

Genes annotated directly (8):
- AT1G15940 (Tudor/PWWP/MBT superfamily protein): involved in, IMP PMID:26648949; IEA
- AT1G67180 (zinc finger (C3HC4-type RING finger) family protein / BRCT domain-containing protein): involved in, IMP PMID:35412914
- AT1G77600 (ARM repeat superfamily protein): involved in, IMP PMID:26648949; IEA
- AT1G80810 (Tudor/PWWP/MBT superfamily protein): involved in, IMP PMID:26648949; IEA
- AT4G31880 (transcriptional regulator): involved in, IMP PMID:26648949; IEA
- AT5G10950 (Tudor/PWWP/MBT superfamily protein): involved in, IEA
- AT5G47690 (binding protein): involved in, IMP PMID:26648949; IEA
- HEI10 (RING/U-box superfamily protein): acts upstream of or within, IMP PMID:22844245

Further genes annotated to more specific terms (54):
- AHP2
- ASY1 (DNA-binding HORMA family protein)
- AT1G12790 (DNA ligase-like protein)
- AT1G20720 (RAD3-like DNA-binding helicase protein)
- AT1G20750 (RAD3-like DNA-binding helicase protein)
- AT1G60460 (uncharacterized protein)
- AT1G78790 (centromere protein X)
- AT2G33640 (DHHC-type zinc finger family protein)
- AT2G33793 (DNA ligase-like protein)
- AT3G60310 (acyl-CoA synthetase family protein)
- AT4G14970 (fanconi anemia group D2 protein)
- AT4G24710 (pachytene checkpoint-like protein)
- AT4G29560 (fanconi anemia group E protein FANCE protein)
- AT5G23610 (DYAD protein)
- AT5G39770 (Restriction endonuclease, type II-like superfamily protein)
- AT5G50930 (Histone superfamily protein)
- AT5G65740 (zinc ion binding protein)
- ATMND1 (Mnd1 family protein)
- ATSPO11-1 (Spo11/DNA topoisomerase VI, subunit A protein)
- AtSPO22 (Tetratricopeptide repeat (TPR)-like superfamily protein)
- AXR1 (NAD(P)-binding Rossmann-fold superfamily protein)
- DMC1 (DNA repair (Rad51) family protein)
- EMB25 (DEAD/DEAH box helicase)
- EME1A (essential meiotic endonuclease 1A)
- EME1B (essential meiotic endonuclease 1B)
- MLH3 (MUTL protein homolog 3)
- MPS1 (multipolar spindle 1)
- MSH4 (MUTS-like protein 4)
- MSH5 (MUTS-homologue 5)
- MUS81 (Restriction endonuclease, type II-like superfamily protein)
- NBS1 (nijmegen breakage syndrome 1)
- PPX1 (protein phosphatase X 1)
- PPX2 (protein phosphatase X 2)
- PRD1 (putative recombination initiation defect 1)
- PRD3 (putative recombination initiation defects 3)
- RAD51 (RAS associated with diabetes protein 51)
- RAD51C (RAS associated with diabetes protein 51C)
- RAD51D (DNA repair RAD51-like protein)
- RAD54 (DNA repair/recombination protein)
- RCK (DNA helicase ROCK-N-ROLLERS)
- RFC1 (replication factor C1)
- RHL2 (Spo11/DNA topoisomerase VI, subunit A protein)
- RMI1 (recQ-mediated instability protein (DUF1767))
- RPA1A (replication protein A 1A)
- SDS (Cyclin family protein)
- SHOC1 (shortage in chiasmata 1)
- SPO11-2 (sporulation 11-2)
- SWI1 (SWITCH1)
- TOP3A (topoisomerase 3alpha)
- TOPII (topoisomerase II)
- UVH1 (Restriction endonuclease, type II-like superfamily protein)
- XRCC2 (homolog of X-ray repair cross complementing 2 (XRCC2))
- ZYP1a (Myosin heavy chain-related protein)
- ZYP1b (Myosin heavy chain-related protein)
